# guanyl-nucleotide exchange factor adaptor activity

Organism: Canis lupus familiaris
Source: Gene Ontology annotations
Aspect: molecular function
Evidence codes: IEA electronic annotation

The binding activity of a molecule that brings together a guanyl-nucleotide exchange factor and one or more other proteins, permitting them to function in a coordinated way.

Genes annotated directly (1):
- GRB2 (growth factor receptor bound protein 2): enables, IEA

Identifier: GO:0005091
Parent terms: is a protein-macromolecule adaptor activity; is a GTPase regulator activity
